# Chondroma

Organism: Homo sapiens
Source: Enrichr library Jensen DISEASES
Set type: genes associated with a disease
Resource: http://diseases.jensenlab.org/

Genes (9):
GALNT3, HMGA2, KIT, LHFPL6, LPP, PDGFRA, PTH1R, SDHB, TSPAN31
